Organism: Homo sapiens
Source: Harmonizome dataset JASPAR Predicted Human Transcription Factor Targets 2025
Set type: transcription factor
Association: target gene-transcription factor associations predicted using known transcription factor binding site motifs
Measurement: association by computational motif search

Genes (2481):
H4C15, H3C7, SPATA17, TMEM225B, ADH7, H2BC4, PCDHA2, CLEC1B, NMUR2, OPN1MW3, DUT, ZIM3, ZBTB10, OR5M1, ZC2HC1B, BPNT1, OR5D14, CSF2RA, IFNA16, SCN3A, VPS53, TLR1, SH3BGRL, PMEL, GSTO1,
KRTAP2-2, ACSL5, ACVR1B, VTA1, NPVF, TCEAL6, PTP4A1, CASD1, MAGED1, ASAH2, CP, USP30, ABHD12B, TRIM51G, MS4A12, CEP15, A1CF, IFIT1B, IFNA10, RGS1, MMP12, SDR42E2, OR5V1, PDE4D, TAS2R19,
NMI, STEAP2, NUDT13, VAPB, GULP1, HVCN1, BUB1B-PAK6, KIAA0408, ASB4, CSNK2A2IP, FABP9, GALP, CDC73, RPP30, OR4P4, HEPACAM2, IFNA21, IFNA7, PDE8B, LPAR4, ANKRD55, SSR3, SUPT20HL2, SH3BGRL2, UFL1,
NIPSNAP3A, SPNS1, SERPINE3, CSN1S1, OCLN, SH3RF2, KCNRG, ST6GALNAC3, COL28A1, PNISR, SERPINA9, DHRS7, CBLN2, TRIM64, PCDHA8, OR4F17, AMY2B, OR8K5, GRXCR2, PLRG1, TRMT9B, CTSV, NAGK, CD99, MYCT1,
KCTD18, CNGB3, CYP7A1, DEFA4, AGXT, EIPR1, MAGOHB, OR4B1, OR2F2, DMTF1, DSPP, OR4A47, OR4A15, FMC1-LUC7L2, KRTAP19-1, HEXB, KRTAP5-11, PCDHGA5, PAX5, COPS2, ZNF217, TLR6, BTN3A3, ZNF705A, OOSP1,
FCRL1, SLC16A4, C1QTNF7, OR8H3, ZNF577, KRTAP2-3, FGG, GDI2, BCHE, BRPF3, FABP4, ZMYND11, CFH, RTP1, GJA9, SMIM9, NHLH2, IFNA17, PRPS1L1, PIK3CA, ATP13A5, METAP2, SUMO4, CUL1, GFRAL,
ST18, POU5F1B, PTRH2, ATP5PB, RCAN3, GPATCH2, PLCD4, ZNF674, LRP12, NDNF, CRYAB, PLPP6, ANXA10, RASL12, IFI16, ZNF233, FOLR3, TTC21B, GLYATL3, KRTAP5-7, CCDC43, KLF17, KLHL4, MYPN, CT83,
CCDC190, PRIMPOL, ICOS, TOR1AIP1, SLC38A3, FDCSP, ABI3BP, ANGPTL1, EEF1B2, NDUFS1, PRRT1, MBL2, CLEC2A, OR10J5, OR4F29, OR4F21, OR4F16, GPRC6A, MAGEA9, SULT1C4, DNAJB11, CUBN, SLC71A1, UGT3A1, CATSPERB,
PEX5, EPCIP, STX19, ASDURF, GLMN, SLC17A4, ZNF3, MAN2A2, MMP8, CDH19, LRRK2, TBP, PABIR3, CCR5AS, HEATR9, TTF2, DTHD1, MARVELD2, SLC22A1, LUM, SLCO1B1, H2AC11, FETUB, TMEM258, FEN1,
KRTAP13-1, DECR1, MYRIP, GNAT3, TAX1BP1, OR2A7, OR5K4, SMARCA2, OR11H7, PCDHB9, CRIPTO3, NMBR, OR4K14, SNX12, KLRC4, AGTR2, DMRTA1, WASF2, PRKG2, KANK1, TRIM59, GPR65, FPGT-TNNI3K, RUBCN, SPX,
CENPVL1, SLCO1C1, NPIPB11, OR5AK2, NCBP1, TSTD2, HTR3E, TTC23L, TJAP1, MAN1C1, SLITRK6, CTNNB1, SEL1L, FGFBP2, HLA-B, DORIP1, MUC15, KRTAP3-3, EXOC1, OPRM1, SLC22A9, P2RY14, TIFA, CLDN10, RFESD,
OR2G6, CEACAM21, CHAC2, IFNW1, MAB21L1, SLITRK5, TUBB6, OPN3, OR2M3, RGS21, JPT1, ZBED6, ZC3H11A, SPEF1, TOGARAM2, HRNR, CD2, XIAP, PNLIPRP3, GSTA2, HOXB8, OR5T3, STARD5, EVI2A, SYTL5,
ABCB11, FMO1, FGF12, ANGPTL7, DCSTAMP, EPHB1, EYS, OR5H2, KANSL1, BMPER, PPP1R16B, CD3E, OR2L5, DEFB125, FXR1, ARMCX5-GPRASP2, PBLD, TSPAN7, IFNA4, RNF19A, SCGB1A1, SYNPO2, GUCY2F, ABCB1, GOLGA1,
DEFB132, TRUB1, SPDL1, BRIP1, VRK1, LMO3, ADA2, GLOD5, TIPARP, FAM177B, TOX4, TAS2R40, TENT2, NARS2, ARL6IP5, ATL1, ACACB, OR5B3, CFAP47, ASB17, PHF20L1, RNASE7, FILIP1, TRIP4, PCLAF,
DYTN, PCDHA10, GFI1B, LACTB2, DTNA, EED, KDM5D, POLR2K, FKBP7, IDS, FGB, ACOD1, S1PR1, OR2A5, TSACC, KIF20B, OR2T33, DGKB, EXOSC9, PARP9, SLC16A9, CRADD, FAAH2, CCL23, SRY,
CALM1, SPON1, ECM2, MBTPS2, PTPRC, OVCH2, FASTKD3, CCDC149, TTC5, KCTD3, SPRR4, HDAC8, SLC13A1, MRAS, GRM3, IRGM, PPP4R4, CPNE1, IL3RA, INTS2, ARRDC2, CXCL5, EXOSC2, SPRY3, REEP3,
THBS1, ARHGEF10, TGFB2, YIPF4, NCKAP5, ZNF532, USP18, IFNG, HECTD2, LGMN, ZSWIM4, DNAAF1, F9, OR2L13, RGS18, OR4K13, VN1R1, EHBP1, UBL7, TAFA2, STX7, CCT2, ZNF397, NCAPG, ATAD2,
LINC02762, PHF8, PTPMT1, RTN4IP1, ZNF451, KLHL41, NXPE1, CXXC4, H3-5, JARID2, IFIT2, DNASE2B, KRTAP19-4, MAPRE2, BICC1, CLEC4G, CAPNS1, DUSP11, RGL4, SELE, MPP4, GNPDA1, POLR3G, UGT2B7, OCRL,
KRTAP11-1, ERLN, AGO3, AKR1C1, ZPBP, NRP2, PCNA, FYCO1, OR4D11, CYP4A22, MRPL47, NDUFB5, CEP63, EFCAB13, CPA2, TET2, TLR7, SLC2A12, KIFBP, RPL27, KRTAP9-6, LILRB1, DRC8, MAP1B, ZSCAN16,
CDC14A, ACVR2A, MRNIP, DNPEP, MPG, GCG, GALNT3, PPP2R5B, CNOT2, GIMAP6, RAB9B, OR6C75, ADAMTS13, OR4C6, PYDC5, EVI5, S100A9, MAGEA8, PRSS58, GNRH2, SPICP3, MROH9, BPY2C, FBN2, ATAT1,
CDKAL1, PCDHGB7, OR8U1, MED28, IFNA1, CHTOP, CDX4, FAM47E-STBD1, AMY1C, TRIM77, OR51M1, RNASE3, PHC3, GPR63, ABCA9, SOCS2, ANKRD44, NCK2, TDRD3, LTBP1, KCNJ1, TMEM207, PI3, PPDPFL, ICE1,
RAD52, OR4C13, PTHLH, RTP5, HMGCR, HADH, FAM234B, SUCO, CD36, FMO4, ENAM, SPINK13, ATXN1L, SPACA3, MYT1L, FBXO28, PHOX2B, TAS2R8, PABPC5, NOX3, CTSC, NOX4, TTC36, CALCR, SETD9,
LOC105378220, CWC27, KRTAP9-4, RRP12, PGAM4, MYH15, SGPP2, EPG5, RIPOR2, MMP7, USP45, CRB1, PNRC1, STK31, OR7E24, SERPINI2, GZMA, NSRP1, ERCC8, NDUFAF2, FNDC3A, CCNB1IP1, SEMG2, CA9, KLRF1,
SERPINB10, ASB9, GSTM5, TAAR6, TINAG, ADAM18, GPR146, FAM186A, SRD5A3, DUS4L, CR2, TCIM, KIT, GBA3, PPP1R3A, ASIC2, TPD52L1, TTLL3, SYT9, SCYGR3, CYLC1, SSX2B, KRTAP4-6, GLYAT, SPATA46,
PCDHB11, FUT8, RGPD1, OR1R1, TMPRSS11A, KRT1, TCEAL2, CDH11, MYH8, FSHB, TAS2R20, NPIPB12, DLX4, COLEC12, SNCAIP, ANTXR2, TIA1, THYN1, ACAD8, OR6K3, FBXL15, PCSK2, RPS3, TBC1D22A, KIR2DS2,
KIR2DS4, LYPLAL1, MSTN, STAT1, MCMDC2, TPCN2, OR4K1, IGSF23, KRTAP9-8, MACIR, OR2AK2, SLAMF7, KRT222, KCNK16, BRDT, COMMD10, DNAAF3, TMT1A, OR5AN1, OR11H1, OR11H12, PLN, SLC9C1, IKZF3, OR5W2,
KLHL9, KRT33B, ZNF484, RAPGEF4, SPTLC3, PPP3CA, NRM, RDM1, GPHN, CMTM3, UGT2B28, GNAO1, OR5A2, LACC1, EMB, PDE1A, CLNS1A, DNAJB6, CTR9, DSCAM, RXFP2, PMPCB, OR2M2, LDLR, KIR3DL1,
PCDHGA12, ZNF268, YPEL5, CRYGS, TANK, GPR82, BLNK, THBS2, CCR3, TSHB, RALGAPA1, OR13C4, SLC9B2, CASP5, PDS5B, LY6S-AS1, TRIM51, USO1, MRPL30, OR10T2, BCAS2, LARP7, COMMD3-BMI1, VAMP4, MICAL1,
WBP2, UBE2U, H2AL3, FAM114A2, MFAP3, MSMO1, OR8H2, CDK8, SUGCT, DEFB113, RAB29, ROBO2, TNFAIP1, IFT20, PCDHB10, MYOM1, HIGD2A, RFPL4A, STATH, VEPH1, UBAP1L, COBLL1, CUL5, MAGEH1, ALS2,
WWTR1, NIPAL3, NMRAL1, BET1, OR5AR1, ALPK1, PDHA2, MRPL10, LRRC46, MRPL37, CFAP300, SSU72L5, OR2L3, FAM204A, IL2RA, CRTAM, GATB, MAPK8, RHPN1, ASB14, SLC25A46, PDE6C, SPDYA, MAP4K2, FAM162A,
POLR1B, KLHL6, MPZ, STMN2, FAM13B, HSFX3, DRC2, NUDCD1, ZBED8, GPR137B, ZNF852, ADRM1, REXO2, SPRR2E, PSMD1, PRR23D2, EIF1AY, OR12D1, ATP7A, PGK1, CYP3A7-CYP3A51P, HCRT, OR51B6, GZF1, CYSLTR2,
KRTAP20-2, ABCA10, AASDHPPT, USP20, KLHL8, CAPNS2, SNURF, ENPP5, ACP3, OR4A16, ZNF212, FMN1, HTN3, A4GNT, CA3, TMC1, PRDM1, BMX, SCGB1C2, MMP10, PRICKLE1, SPANXB1, DNAH6, PIKFYVE, VPS41,
A2M, NUDT15, KRTAP10-7, NPIPB3, NPIPB4, RNF150, HLA-DOB, BAAT, COL17A1, MEF2C, CD200R1, ACSM6, HINT3, FAM117B, NUDT19, GNE, POU1F1, EPC1, FKBP1C, LANCL3, CSNK2B, MS4A7, MS4A14, CHGA, HEATR6,
HMGN5, TOR3A, ZBTB38, MID2, KBTBD3, TMPRSS11F, TRIM22, FAM25G, IL9R, OR13F1, OR51A4, GPR55, KLF8, TSLP, PCDHA9, RBAK-RBAKDN, TCP11, WBP2NL, TCN1, EID1, VSIG4, HLA-DOA, RESF1, MPP2, GARIN6,
APOOL, EYA1, IMMP2L, CHRNA1, PIK3C2G, PTGER2, TNKS2, KLF6, NPNT, RBMXL2, KRABD4, CLEC4E, CCDC86, TMEM117, GSN, OR51I1, TM4SF1, TOP2A, TRAPPC3L, TCEAL1, GTF2H1, HPS5, AQP9, SSB, CASP1,
CAMK1G, TNIP3, OSMR, RAB27B, TAF13, MAGEA2B, SAMD3, TMEM200A, GOLGA8S, GOLGA8F, POC5, TAFA1, SAP30, CREBZF, SMIM30, SLC19A1, DCTN6, NREP, NT5C1B-RDH14, OR4N2, EFHC1, PAQR8, NDUFAB1, TMEM260, RHBDD1,
GBP6, RND3, S100PBP, TRDN, GSTM1, OR9A2, KIR3DL2, FAM156A, PSKH2, MEP1B, ACOT2, TRIQK, CD300LD, LTV1, SPAG6, RTL3, TRIM23, NDUFA5, SEMA6A, HADHB, IGBP1, ZNG1F, CKMT1A, CKMT1B, SPAG8,
CCDC125, ADD3, HINFP, OSTC, ZNF560, WASH8P, REPIN1, ADGRF1, FBXL22, SPDYE18, NUDC, HAO1, OR51F1, SF3B4, NUDT11, CSAG2, RAB9A, CDKN2C, DDX59-AS1, DIDO1, DDC, PPY, POSTN, ZNF283, ERI3,
DBF4, SLC25A40, POPDC2, ZNF562, OR52K1, LIPI, MED20, OR8U3, CERCAM, LIX1, TSC22D2, TVP23C-CDRT4, SPANXA2, ST8SIA1, CNOT10, SH3BP5L, KRT20, UBE2B, CDKL3, TLL1, PMF1-BGLAP, CDRT15L2, GLB1L3, SREK1IP1, SUZ12,
TMEM98, IL16, MAML3, OR10H4, FDFT1, ADPRH, LHFPL5, ZNF518A, GHRL, ASF1A, NDRG1, INMT, ARID5B, GC, FIRRM, ABCA8, CDK1, SMIM31, KBTBD13, KMT2E, CLDN18, GLT1D1, ADAM28, BPIFB1, IMPG1,
DDX5, LSAMP, GKN2, ADARB1, NT5M, ASCL5, PLA2G2A, OR2W1, UBE3C, RNF185, KIF14, TOPBP1, SIN3B, CARD6, TMPRSS15, GPM6A, SPACA1, AGFG1, FNDC9, NOTCH2, DDR1, STXBP3, RAB14, CMBL, TRIM39,
DLC1, KRTAP9-2, ZNF710, GORASP2, QRSL1, NOX1, ZAR1, ARL6, C1S, TMEM41B, ANXA1, ZSCAN5A, NUMB, PRKAR2B, TRNP1, CACNA1D, H2AC4, TFAP4, OR4C5, HOXC12, HERC2, ZNF410, GCNT2, MAML2, CAPZA2,
MOV10, TCEAL4, UBQLN2, MTFMT, GPNMB, OR1L8, MRPL49, FAU, LRRTM4, OR10J1, LCA5, TMEM272, LIPN, NUP35, FAM174B, TPO, WDR36, DEFB114, ADAD1, MRO, UNC119B, AP1AR, KLRK1, TCHHL1, AMPD2,
SELENOV, NDUFS7, ZBTB40, COPRS, APELA, KLRC2, OVOL2, DEF8, GLRX2, SUSD6, NLGN4X, KRTAP9-9, MLNR, BMP10, SIAH1, SPRR1B, SECISBP2L, CFC1B, NDUFV1, NIM1K, FRMD6, ANKRD12, PCDHA11, APPBP2, CRLS1,
PNPLA7, TRPS1, SULT1E1, CCDC50, H2AC14, VCX3B, SULF2, PAICS, PPT2, TMEM144, KRTAP10-11, TIGD2, FAM13A, SPANXN4, SLC30A10, KCND3, OR6C76, FLAD1, GJE1, HIPK1, OPALIN, STAB2, UBN1, BMP2, SRPX2,
CFLAR, CENPC, INSIG1, DEFB1, PTCH1, TXLNB, IHO1, UBA5, MS4A5, IL17F, SPANXN3, FGF10, ABCA6, MIS18BP1, RFX3, ZNF136, WFDC13, KCNS3, PRMT9, SAMSN1, NUPR1, PSMA2, FYB2, OR10A7, SLCO1A2,
UQCRHL, KCNN4, PNLDC1, MRLN, CRCT1, AKAP6, BAZ2A, MRGPRX2, FOXG1, MC3R, SPEM1, UGT2A1, STPG2, TIMM9, KIAA0586, TGDS, MRPL32, GRAMD2B, DHX40, SLPI, STEAP1, TAS2R16, TNPO1, TMEM62, KLK14,
OR51L1, CCDC192, CASQ2, OR5M3, BPIFB4, MAP3K4, OR6C2, NBDY, OR14J1, KRTAP1-5, MPV17, VANGL1, NRROS, PIGX, AMY1B, EXT1, RSAD2, OR5M11, TMEM14B, STEEP1, ZFHX4, SEMA3C, OR12D2, KIAA0232, RIMKLB,
KLF7, GPD1L, C1QTNF9, ITLN1, AMTN, DBF4B, CASP9, OR8A1, EBLN1, STK24, ARHGAP12, OLR1, PECAM1, RNASE2, SPATA16, AGPS, PPIAL4A, PPIAL4C, KLRC4-KLRK1, EPN2, PPRC1, KRTAP20-4, KCNJ13, MBTPS1, ATAD1,
MTF2, TMEM135, MTNR1B, TCTN2, AARS2, CLRN1, DCAF8L2, RHBDL2, SPRR2D, SWT1, SLC17A8, NAE1, CR1, OR5B17, SLC19A3, ZNF879, RBPMS, SLC16A11, RAPGEFL1, KISS1, KRT85, HIKESHI, EIF4EBP3, WAS, NXPE4,
UST, NOP14, GRK4, ARHGAP28, PLAC8, OR3A2, CBL, CDKN1B, TFAP2D, OR1A1, TRO, SLCO1B3-SLCO1B7, SLC45A2, BSCL2, OR2H2, ZSWIM8, LELP1, CDA, PRELID2, HMGN3, CXCR6, UGT2B11, ERC1, RNF138, APOBEC1,
RSRC1, PPIAL4E, MRGPRX1, TBC1D3I, XPOT, DAPP1, MOB4, FAM209A, IGFL4, SPMIP7, TYW5, IFNA13, MAIP1, PCDHB7, CDV3, OR1A2, HLA-DRB5, CASP2, ZBBX, SCML4, MACC1, WDR41, FIG4, OR2T12, LAMP5,
SLC35A1, CCDC186, WWOX, TOMM20L, KDM3A, SLC61A1, ZNF548, TEKT1, IGFL2, ACMSD, OR4C12, PSMD7, AMELX, SLC18A1, MELK, CROCC, DDX18, EDA, DIPK1B, PLK1, RPS6KC1, KRT10, OR2B6, SDHAF4, PCDHB4,
ERICH3, SLC9A9, CD300LG, HELQ, MRPS18C, PYROXD1, ATF3, FGFBP1, OR2M4, RIMS1, LLPH, HSD17B13, LPL, MAP3K19, BCL2A1, ZNF883, DEFB115, NUBP2, OBI1, SCN2A, MMP26, RAD51AP1, DCK, HSDL1, BNIP1,
ZNF24, GSTA1, TTBK1, GJA1, RB1CC1, ANKRD49, MRE11, HEATR1, PSMA5, ELAC1, LINC02560, TLR8, ZNF513, AOX1, MTUS1, OR5AL1, HELB, FNDC3B, DNAJC28, LEAP2, FOXB1, CMC4, MAGED2, SEMA6D, OR52E2,
RNF43, YIPF6, MYCBP2, KCTD11, ASNS, KRTAP19-5, CDC7, MLC1, GCC2, BDNF, CD83, H2BC15, SNTG1, LMOD2, TAAR2, AZGP1, PCDHB16, FTSJ1, CHL1, KLHL10, SLC11A1, TMOD1, GIMAP2, ARNT2, MARCKS,
MBD3L2, PREX2, IL17RD, GJB3, SPAG11B, DOK1, RAP1B, DRC7, CABCOCO1, LRRC28, LCE1C, TMEM236, HTR3C, SFTPA2, CARD16, GUCA1ANB-GUCA1A, MAGEB5, ABLIM3, PATE4, IL26, CSRP3, NECTIN3, OR10G8, TMEM212, LSM6,
NUP205, OR2D3, MRPL58, ATRIP, RASA2, TRIM54, HSPB3, SCN9A, LCE5A, FAM124A, C1QBP, CDH18, DHTKD1, MT1B, ANO6, SIPA1L2, CD101, CPE, CCL19, PWWP3A, RASGRP1, RPL4, ZNF613, SOCS5, MYLK4,
RBM7, OR5T2, TRIB3, TRIM15, FHIP2B, TYRO3, MARCO, CAV1, PI4KB, CD1E, TMEM71, SCG2, POC1B-GALNT4, TCP11X2, MGST1, LMOD3, ZNF530, CCDC54, PRNP, KCNS2, BDP1, CHRFAM7A, IL17D, FXYD6-FXYD2, BHLHE22,
ASIC3, SESN1, CEP57L1, ARMCX1, OTOL1, TRIM6-TRIM34, COL3A1, OR9G9, ZFX, ABHD5, EXTL3, OR2T7, KCNK10, IGSF1, PPP1R12B, CHIA, SNAI2, DHX38, ACKR4, HOXD11, MS4A10, NBPF12, RPS20, GOLGA7B, RHOJ,
ZNF200, OR1J4, GOSR2, RAB26, OR7D4, TBC1D12, TMEM141, LDLRAD3, FBXW10, TSPAN6, ZNF391, CABS1, ABHD2, WDR75, TBC1D13, KRTAP19-6, LAIR2, PCDHA6, MUC19, NTS, OMA1, RCE1, GINS2, SULT1B1, PPIAP39,
TAF11L11, SMC4, CLDN2, CLCA2, INPP1, INPP4A, STK35, GPR15, OR5P2, OR2AJ1, FSBP, PDHX, OR51I2, OR1D2, RNLS, PPP3CB, POP7, CRYGA, OR2T5, RWDD2A, GJB1, SPINK7, CXCL11, SCN1A, ARHGEF38,
CYLC2, NPIPB8, KRTDAP, OR4C3, PLPPR3, PLPPR2, FLG, JAML, NAALADL2, TRIML1, HPGDS, OR8B12, TRIM43, OR13C8, APEX1, INSL5, NPIPB7, CD1C, TAB2, TCF7L2, LIN52, ZWILCH, F13B, HSD17B10, MAGED4,
PRKD1, CUL4A, CAPZA3, PLCZ1, MINDY1, PRUNE1, CAMK2B, GJB5, TRAF3IP2, ACSM3, GHR, RNASEH2B, POLR3E, MRPS30, NXPE2, KCNMB3, NAPEPLD, FSD2, LUC7L2, FCRLB, PCDHB12, ZNF35, KDM2B, SLC43A3, SLC5A7,
KBTBD11, ZNF621, CCDC148, LYZ, OR8J3, CTAGE8, ZNF564, UGT2B15, SMC3, ZNF546, CPAMD8, OR5B2, FGL2, REG4, PLA2G4A, OIT3, RANBP17, CACNA1E, TLR10, RTCA, TXNDC12, CHURC1-FNTB, TMEM244, ZCCHC9, TRAK2,
VLDLR, CALU, OR6C3, CXCR1, TOM1, ZGRF1, RTKN2, SLC38A6, TRMT5, TMEM176B, LEKR1, UQCRC2, TMEM165, PNLIPRP2, PALM, CLCN5, CHST7, OR2AP1, HLA-DRB1, FRY, NAALAD2, OGFOD2, SNTN, PFKFB2, IMPG2,
FSTL5, SEC24A, GAGE10, LCN15, CD4, OR14C36, MYOZ1, DYNLT3, CLEC4M, SNRPG, RBPJ, TUBGCP5, FCRL5, EHHADH, POLR3F, OTOGL, ETNK1, ZNF138, NPEPL1, CHD8, SELENOP, CHMP7, SH2D1B, LIFR, ANKRD20A1,
LIPF, ADRA1A, KPRP, NUP107, CORO7-PAM16, SMPD2, DLX6, PDE6G, GNAZ, SERTM2, ALDH1A1, ERICH2, NUTM2G, MDFIC2, ETV1, FCRL4, KCNK2, GID4, ATPAF2, CMTM7, CNTD1, COA3, GAGE12B, WASHC4, KPNA2,
CYP8B1, CRTAP, HERPUD2, ANO5, OR4E2, SEC16B, CRISPLD1, TMEM14C, PCDHGB2, CCDC14, TNFAIP2, GBP7, NEIL2, SULF1, RBPJL, MNS1, BMERB1, ABHD4, OCA2, LANCL2, ZNF610, OR5H14, OR5K2, TRIM55, FBXO45,
MECR, N4BP2, GDAP2, WDR3, JPH2, MUSK, CRNKL1, RAB18, ANKUB1, PNKD, DAAM2, DNAJC12, RCBTB1, IL24, TM9SF4, NCAN, OR6C70, CCNT2, GALNT5, GAPT, BMP5, HYLS1, HEATR5B, LUZP2, KRTAP21-2,
MED31, SLC22A12, PHC1, RADX, LCA5L, PLEKHA8, SHLD2, GUF1, ADGRL3, EPYC, DEFB105B, MCF2, OR5H1, CYP2D7, CDK16, PEX19, NUSAP1, NCSTN, COPA, WDR11, NGLY1, ESS2, ARHGAP11A, BHMT2, FGA,
TSPAN19, LRRIQ1, CD200, CIRBP, TRIM24, F2RL2, KRT7, OXSM, PIP4P2, TNK1, GAPDHS, TRPC1, B3GLCT, RPAIN, HOMEZ, STRC, TEDC2, C4BPA, SAV1, TGM1, COL22A1, CLIP4, SMIM8, BROX, APBB3,
SLC35A4, PAQR3, ZDHHC5, CD163, KMT5C, SYT4, OR4Q2, LRRN4CL, SERPINB5, MNDA, ASCL3, BTG4, TPD52L3, UNC13C, DDIAS, OR52N4, PRCP, TK1, AFMID, JAM3, PCDHGA3, KBTBD12, SMIM40, OR5H15, SCUBE2,
PDYN, MS4A3, P2RY12, NDFIP2, GSTA3, HTATSF1, PPP1R9A, GCA, TBC1D7, TCP11L2, PPIB, BRS3, SLFN12, SUPT20HL1, PSMA7, FBXO22, SSU72L3, MMAA, SLF1, KLHL29, CHML, NCAM1, NAB1, SPANXN1, CD226,
EBF1, OSTF1, NMRK1, GLRA2, PCDHA7, SPSB4, DAAM1, SLC6A13, RAPGEF6, TNN, TFB1M, SERPINA2, SNAPC1, CYP27B1, C2CD4A, CLU, TCP11L1, PLEKHG1, MASTL, OSGEP, EIF3F, DNAJC13, PNLIP, SUCLA2, ARHGAP29,
CDYL, OR5L1, FEM1C, IRF2-DT, SLC8A1, SCN8A, ZNF234, PCDHGA10, RORA, HAS3, SOX17, VN1R4, CDC42SE2, SLC7A9, GALR1, OR8J1, TMEM94, RGSL1, DYNC2LI1, THSD4, OR10AG1, GOLGA8T, GOLGA8Q, GOLGA8N, GOLGA8H,
GOLGA8J, SLAIN2, SOAT1, TYMS, TNFSF15, KCNC2, SUMF2, VAMP8, GGCX, ADH1B, MAPK6, ZNF483, ZFYVE16, CCDC141, MECP2, CAMSAP3, H2BC12L, OR2M5, ZBTB35, ANGPT2, ENO3, GOLPH3L, GRAP2, TTYH1, TUSC3,
OR5H6, DYRK2, SUFU, NT5E, MGAM2, ARHGAP18, DCLRE1B, CASP7, CCDC61, MC5R, OR4F3, NRAS, COL4A2, NAA50, EIF3C, ATP6V1A, H2BC21, H2AC20, OR6C65, OR10G7, STAG2, IPMK, SRPRB, GPHB5, IGSF11,
TEX55, PGAP1, CD9, TRIM26, RARS1, P2RY13, ITGBL1, ZNF488, ESF1, IFT56, TAAR1, CTSS, DGCR6L, SPACDR, TAS2R46, XCL1, VGLL1, OR9A4, CALHM5, TSHZ2, TMEM45A, SLC18B1, TYRP1, ST3GAL3, UGT3A2,
ZNF479, ABCD3, LHCGR, TCEAL9, GUCY2C, PACRG, GTF2H4, SSTR1, TMEM50A, RSRP1, NOP16, FBXO15, AKNA, LCE1B, TMEM63C, RPRD2, WDPCP, SMIM36, BFSP2, EXOC6, PCDHGB3, ANKRD22, OR10X1, B3GALNT2, EPHA3,
OTULINL, SLC17A3, ZNF793, FAM81B, CDH15, HSF2, RFPL4AL1, DNAJC5B, CTRC, IFI44, GID8, MAT2B, ANKRD18A, GTF2I, PDIK1L, CEP350, ELMOD2, ZNG1E, STIM2, ERCC4, NOTO, TAS1R1, STAC, STARD6, C1QTNF9B,
RNF148, ABHD17C, ARTN, RAB6D, IFTAP, PDE7B, DNTT, CD84, CCDC127, KCNE2, CCDC181, PXDNL, OR2T35, PDGFD, MAP9, WNT16, ARF6, TRMO, ACOX3, PARD3, SCLT1, FCGR1A, UTS2, INSYN2B, CYP3A43,
DEFB103A, MTR, CAV2, ENPP4, SDE2, CYP4B1, THEMIS, IL33R, IL18R1, PPID, HPSE2, RSPH14, RAB36, CFAP20DC, TATDN3, TMEM52B, H3-4, FAM161A, NMS, ADO, POU2AF2, ARHGEF7, KRTAP4-5, STYK1, AKR1C4,
JADE2, OR4L1, OR11H4, ELP2, SLC39A6, OR11G2, ZNF892, PTPRF, RTCB, RBL1, B3GNT2, COPG1, ATP6V1G3, TRPM3, CENPH, GOLGA8B, B3GALT2, LRRN3, NOL6, DPEP2, C8A, TRAM1L1, ST20-MTHFS, ZC2HC1A, SCYGR2,
DNAJC25, DNAJC25-GNG10, WTAP, SLC35G3, CRNN, ERGIC2, NAT8, ABCE1, MAT1A, SPIN2A, AHSA1, LAMB3, OAS1, SOS1, TMEM182, SLC67A2, ALDH6A1, ANKRD37, MT1HL1, ZNF737, FBXO40, FRG2B, FRG2, CCL18, TMC3,
DYNLL2, CENPQ, MMUT, ZIC1, EFCAB5, ARRDC4, IGSF9, GLRX5, NFIL3, SCGB1D2, FAM170B, TRPC5OS, CHST4, OR2L8, H2BW2, KLF11, CD53, KBTBD8, FKBP3, CLASP1, EIF3B, SNX8, PROC, MPEG1, ZFP42,
CCDC198, GPR18, PRR19, SS18L2, GOLT1A, ZNF396, CREB3L4, ALDH8A1, ITFG1, TMX1, EVC, SMDT1, AP1M1, COL21A1, PCDHA3, ITGA6, USP53, TREML2, DZIP3, CIP2A, ALG1L2, GPAT2, IFNA8, COQ10B, STOML3,
RBM12B, AMBP, RNF20, PGAP4, VSNL1, PCDH10, SGK3, LRIT3, CCAR1, CA5B, PYHIN1, SPINT2, TUBB, ARHGAP11A-SCG5, AGR2, MYH4, YPEL1, RGPD5, ELP4, IMMP1L, RPLP1, COLEC11, DNAJC15, TIMM21, HRCT1,
SNX10, HIGD1B, IFT172, AFTPH, RMND5B, POLD1, PCDH15, PPP1R15A, GLRB, MDH1B, FASTKD2, FPR2, SKA1, PFKM, SMOX, RNF128, USP7, GAS2L3, PELI3, GIMAP1, GIMAP1-GIMAP5, POTEB, UBE2Z, METTL22, ZFP91,
LPXN, GSTCD, PAK4, TARBP2, COASY, SIGLEC9, CEP120, GPR21, SLC2A2, CENPN, IP6K2, IRF4, PIK3C3, TLCD5, RUNDC3B, KIR2DL3, CNOT6, PLAAT1, LY6S, PCMTD2, QDPR, SRFBP1, GTF3C1, KATNIP, RNASE11,
NLRP14, ZNF214, PDLIM5, FUT4, PIWIL4, GABRR3, KNSTRN, LAMA2, ATP6V0B, TMPRSS11D, GLMP, KCMF1, COX18, LXN, OR13A1, STAU2, CCDC18, TEK, DHRS9, EIF2D, CPA4, TMPRSS13, BLOC1S4, ASB11, KAT14,
PYDC1, PXMP2, TRAF1, SLC1A7, CLSTN1, CACNG3, RCAN1, PLP1, LAMB4, KDM4F, DDX54, STON1-GTF2A1L, OR52B2, SUMF1, LYAR, GRINA, IFNA6, RNF141, PLXDC1, AIFM2, ARHGAP15, ADH6, PRSS35, KGD4, ANGPTL3,
NISCH, PCSK9, WDR64, IFT122, CIBAR1, PITRM1, ENPP7, LIN7C, AGAP6, CNGA4, FHIP1B, MAGEA12, CSAG1, INF2, PLA2G4B, TIRAP, CCDC82, JRKL, XKR9, PDE6H, GPR31, MKRN3, RPL37, BRD2, TAS2R3,
LGALS3, DNAJC24, DCDC1, MSANTD3, ELP3, HIF1A, ZNF331, NSUN3, POLR3B, TTC33, GPATCH3, PDCD6IP, EQTN, LRFN3, ZC3HC1, DNASE1L3, RNF182, LDB2, PSMB6, PALS2, DUSP19, PRR32, HSPA9, MST1R, NRK,
IFT54, TBC1D17, EIF2S3B, NPBWR1, UTP3, RAB33B, TMPRSS11B, PLPP2, CDK14, EPX, MAP1LC3C, IFNA14, UBC, MEF2A, MCUB, OR6Q1, RRH, TMEM128, H3Y2, BLTP1, WDR89, CGNL1, TIMM50, TRIM16, TMEM70,
ELOC, LGSN, SCN11A, WDR48, CDH26, OR2D2, LCE1D, LY96, SUOX, OR8H1, UBAP2L, FLNB, DLGAP4, HTR1A, ZNF334, SLC39A10, CILK1, TM2D3, MYC, P2RX3, PRR9, TMIGD3, TRAPPC12, ZNF154, CD19,
RAI14, ZNF34, OR4N4, OR4N4C, IQCN, RAC2, CCL13, LRGUK, MAGEC3, IRF1, GPR45, CARMIL1, RASSF8, FBXL12, ADAM10, SLC5A2, MRFAP1L2, OR4F6, SMARCC1, ARFGAP2, EXO5, IL10RB, ITM2C, MTFR1, APOA2,
H4C7, SSRP1, TRIM64B, CEBPZOS, POLG2, TBCE, IRAK1BP1, RNASE8, LYPD5, ACTBL2, CALHM6, YJU2B, MCTP2, STPG4, CC2D2B, FASTKD4, CYP2E1, CDK6, TBC1D8, CNOT11, PDPK1, CRIPT, RIPK2, SPINT4, BDH1,
PSMB3, PCGF2, IDI2, ZNF800, ZNF473, CEP44, DNAH8, BYSL, ARAF, PF4V1, ORAI1, EPCAM, ADRA2B, CPQ, FSD1, PCNP, SLC14A2, ZNF19, CEP295NL, GRB7, SEPTIN7, RAD23B, RPGRIP1L, EIF3CL, DIPK1A,
NGRN, KCNN2, ALG10B, WASHC3, KLRD1, SKAP1

Set: FOXA2
forkhead box A2. This gene encodes a member of the forkhead class of DNA-binding proteins. These hepatocyte nuclear factors are transcriptional activators for liver-specific genes such as albumin and transthyretin, and they also interact with chromatin. Similar family members in mice have roles in the regulation of metabolism and in the differentiation of the pancreas and liver. This gene has been linked to sporadic cases of maturity-onset diabetes of the young. Transcript variants encoding different isoforms have been identified for this gene. [provided by RefSeq, Oct 2008] (NCBI Entrez Gene Database, 3170)
Link: https://ncbi.nlm.nih.gov/gene/3170
